Organism: Canis lupus familiaris
Source: Gene Ontology annotations
Aspect: molecular function
Evidence codes: IEA electronic annotation

Genes annotated directly (2):
- LOC119879923 (pancreatic alpha-amylase): enables, IEA
- LOC119881527 (pancreatic alpha-amylase-like): enables, IEA

GO term: amylase activity
Catalysis of the hydrolysis of amylose or an amylose derivative.
Identifier: GO:0016160
Parent terms: is a hydrolase activity, hydrolyzing O-glycosyl compounds
Child terms with annotated genes: alpha-amylase activity (2)
